SLC15A1 (Homo sapiens): relations recorded in curated interaction databases

SLC15A1 interacts with ABCB8 (IntAct/BioGRID) [PMID 28514442, 33961781]; ABCD1 (IntAct/BioGRID) [PMID 28514442, 33961781]; ACSL4 (IntAct/BioGRID) [PMID 28514442, 33961781]; ADCK1 (IntAct/BioGRID) [PMID 28514442, 33961781]; APOOL (IntAct/BioGRID) [PMID 28514442, 33961781]; ARF5 (IntAct/BioGRID) [PMID 28514442, 33961781]; ATL2 (IntAct/BioGRID) [PMID 28514442]; ATP12A (IntAct/BioGRID) [PMID 28514442, 33961781]; ATP1A3 (BioGRID) [PMID 33961781]; ATP9A (IntAct/BioGRID) [PMID 28514442]; BDH1 (IntAct/BioGRID) [PMID 28514442, 33961781]; BTAF1 (IntAct/BioGRID) [PMID 28514442, 33961781]; C19orf25 (IntAct/BioGRID) [PMID 28514442]; C4A (IntAct/BioGRID) [PMID 28514442, 33961781]; CDYL (IntAct/BioGRID) [PMID 28514442, 33961781]; CHPT1 (IntAct/BioGRID) [PMID 28514442]; DNAAF5 (IntAct/BioGRID) [PMID 28514442, 33961781]; DNAJC19 (IntAct/BioGRID) [PMID 28514442, 33961781]; ERAP1 (BioGRID) [PMID 33961781]; FIRRM (BioGRID) [PMID 33961781]; GET1 (BioGRID) [PMID 33961781]; HACD1 (IntAct/BioGRID) [PMID 28514442, 33961781]; HIP1R (IntAct/BioGRID) [PMID 28514442]; IDH2 (IntAct/BioGRID) [PMID 28514442]; IMMT (BioGRID) [PMID 33961781].
SLC15A1 interacts with INTS2 (IntAct/BioGRID) [PMID 28514442]; IPO11 (IntAct/BioGRID) [PMID 28514442, 33961781]; JAK1 (IntAct/BioGRID) [PMID 28514442, 33961781]; KNTC1 (IntAct/BioGRID) [PMID 28514442, 33961781]; KRAS (BioGRID) [PMID 30639242]; MCU (IntAct/BioGRID) [PMID 28514442, 33961781]; METTL15 (IntAct/BioGRID) [PMID 28514442, 33961781]; MT-CO1 (IntAct/BioGRID) [PMID 28514442]; MTX1 (IntAct/BioGRID) [PMID 28514442, 33961781]; MTX3 (IntAct/BioGRID) [PMID 28514442, 33961781]; NHERF4 (HPRD) [PMID 15553237]; NR2F2 (IntAct/BioGRID) [PMID 28514442, 33961781]; OMA1 (IntAct/BioGRID) [PMID 28514442, 33961781]; OPA3 (IntAct/BioGRID) [PMID 28514442]; ORAI1 (BioGRID) [PMID 33961781]; PDS5A (IntAct/BioGRID) [PMID 28514442, 33961781]; PDS5B (IntAct/BioGRID) [PMID 28514442, 33961781]; PDXDC1 (IntAct/BioGRID) [PMID 28514442]; PRKDC (BioGRID) [PMID 33961781]; PXMP2 (IntAct/BioGRID) [PMID 28514442, 33961781]; RAB18 (BioGRID) [PMID 33961781]; RAB29 (BioGRID) [PMID 33961781]; RAB39B (IntAct/BioGRID) [PMID 28514442, 33961781]; RAB3A (IntAct/BioGRID) [PMID 28514442]; RAB3B (IntAct/BioGRID) [PMID 28514442, 33961781].
SLC15A1 interacts with RDH13 (IntAct/BioGRID) [PMID 28514442]; RHEB (IntAct/BioGRID) [PMID 28514442]; RIF1 (IntAct/BioGRID) [PMID 28514442, 33961781]; RNASEL (IntAct/BioGRID) [PMID 28514442]; RSPRY1 (IntAct/BioGRID) [PMID 28514442]; RTL8C (IntAct/BioGRID) [PMID 28514442, 33961781]; SFXN3 (IntAct/BioGRID) [PMID 28514442, 33961781]; SFXN5 (IntAct/BioGRID) [PMID 28514442, 33961781]; SGPP1 (IntAct/BioGRID) [PMID 28514442]; SLC25A24 (IntAct/BioGRID) [PMID 28514442, 33961781]; SLC25A25 (IntAct/BioGRID) [PMID 28514442, 33961781]; SLC25A28 (IntAct/BioGRID) [PMID 28514442, 33961781]; SLC25A46 (IntAct/BioGRID) [PMID 28514442]; SLC26A6 (IntAct/BioGRID) [PMID 28514442]; SLC35B2 (IntAct/BioGRID) [PMID 28514442, 33961781]; SLC35G2 (IntAct/BioGRID) [PMID 28514442]; SLC7A6 (BioGRID) [PMID 33961781]; SPPL3 (IntAct/BioGRID) [PMID 28514442, 33961781]; STARD3 (IntAct/BioGRID) [PMID 28514442, 33961781]; TAFAZZIN (BioGRID) [PMID 33961781]; TAMM41 (IntAct/BioGRID) [PMID 28514442, 33961781]; TFB2M (BioGRID) [PMID 33961781]; TMEM164 (IntAct/BioGRID) [PMID 28514442]; TMUB2 (IntAct/BioGRID) [PMID 28514442, 33961781]; TUBA4A (IntAct/BioGRID) [PMID 28514442, 33961781].
SLC15A1 interacts with TVP23C (IntAct/BioGRID) [PMID 28514442, 33961781]; UBXN8 (IntAct/BioGRID) [PMID 28514442, 33961781]; USP7 (BioGRID) [PMID 36243803]; XPR1 (IntAct/BioGRID) [PMID 28514442, 33961781].